Organism: Mus musculus
Source: MSigDB 2026.2.Mm, Mammalian Phenotype Ontology

Members (120):
- 2810408A11Rik (RIKEN cDNA 2810408A11 gene)
- Adap1 (ArfGAP with dual PH domains 1)
- Adm (adrenomedullin)
- Aim2 (absent in melanoma 2)
- Apc (APC, WNT signaling pathway regulator)
- Arhgef1 (Rho guanine nucleotide exchange factor 1)
- Arpc1b (actin related protein 2/3 complex, subunit 1B)
- Asb2 (ankyrin repeat and SOCS box-containing 2)
- Atad2b (ATPase family, AAA domain containing 2B)
- Atf2 (activating transcription factor 2)
- Atp13a5 (ATPase type 13A5)
- Bach2 (BTB and CNC homology, basic leucine zipper transcription factor 2)
- Calcrl (calcitonin receptor-like)
- Card11 (caspase recruitment domain family, member 11)
- Cbs (cystathionine beta-synthase)
- Ccr5 (C-C motif chemokine receptor 5)
- Cd79b (CD79B antigen)
- Cnot4 (CCR4-NOT transcription complex, subunit 4)
- Cog6 (component of oligomeric golgi complex 6)
- Cstb (cystatin B)
- Cx3cr1 (C-X3-C motif chemokine receptor 1)
- Cxcr4 (C-X-C motif chemokine receptor 4)
- Ddx52 (DExD box helicase 52)
- Dkk3 (dickkopf WNT signaling pathway inhibitor 3)
- Dock2 (dedicator of cyto-kinesis 2)
- Dph6 (diphthamine biosynthesis 6)
- Duoxa2 (dual oxidase maturation factor 2)
- Ebf1 (early B cell factor 1)
- Ebi3 (Epstein-Barr virus induced gene 3)
- Elf4 (E74 like ETS transcription factor 4)
- Elmo1 (engulfment and cell motility 1)
- Eomes (eomesodermin)
- Ets1 (Ets proto-oncogene 1, transcription factor)
- Fam120c (family with sequence similarity 120, member C)
- Fbxw26 (F-box and WD-40 domain protein 26)
- Flt3 (FMS-like tyrosine kinase 3)
- Flt3l (FMS-like tyrosine kinase 3 ligand)
- Gab3 (growth factor receptor bound protein 2-associated protein 3)
- Gimap5 (GTPase, IMAP family member 5)
- Glb1l2 (galactosidase, beta 1-like 2)
- Gm26330 (predicted gene, 26330)
- Gm36723 (predicted gene, 36723)
- Gmds (GDP-mannose 4, 6-dehydratase)
- H2-Q10 (histocompatibility 2, Q region locus 10)
- Hcls1 (hematopoietic cell specific Lyn substrate 1)
- Hcst (hematopoietic cell signal transducer)
- Id2 (inhibitor of DNA binding 2)
- Ifnar1 (interferon (alpha and beta) receptor 1)
- Ifnar2 (interferon (alpha and beta) receptor 2)
- Ifne (interferon epsilon)
- Ikzf1 (IKAROS family zinc finger 1)
- Il15 (interleukin 15)
- Il15ra (interleukin 15 receptor, alpha chain)
- Il18bp (interleukin 18 binding protein)
- Il2rb (interleukin 2 receptor, beta chain)
- Il2rg (interleukin 2 receptor, gamma chain)
- Il6 (interleukin 6)
- Inpp5d (inositol polyphosphate-5-phosphatase D)
- Irf1 (interferon regulatory factor 1)
- Jak3 (Janus kinase 3)
- Kctd9 (potassium channel tetramerisation domain containing 9)
- Kmt2e (lysine (K)-specific methyltransferase 2E)
- Krt1 (keratin 1)
- Lep (leptin)
- Lmbr1l (limb region 1 like)
- Lta (lymphotoxin A)
- Ltbr (lymphotoxin B receptor)
- Ncf2 (neutrophil cytosolic factor 2)
- Nckap1l (NCK associated protein 1 like)
- Ncr1 (natural cytotoxicity triggering receptor 1)
- Nfil3 (nuclear factor, interleukin 3, regulated)
- Nfkb1 (nuclear factor of kappa light polypeptide gene enhancer in B cells 1, p105)
- Nfkb2 (nuclear factor of kappa light polypeptide gene enhancer in B cells 2, p49/p100)
- Nipal3 (NIPA-like domain containing 3)
- Nlk (nemo like kinase)
- Nlrp1a (NLR family, pyrin domain containing 1A)
- Npc2 (NPC intracellular cholesterol transporter 2)
- Nr1d1 (nuclear receptor subfamily 1, group D, member 1)
- Nub1 (negative regulator of ubiquitin-like proteins 1)
- Parp1 (poly (ADP-ribose) polymerase family, member 1)
- Parvb (parvin, beta)
- Pclaf (PCNA clamp associated factor)
- Pgf (placental growth factor)
- Ppic (peptidylprolyl isomerase C)
- Prkab1 (protein kinase, AMP-activated, beta 1 non-catalytic subunit)
- Prkce (protein kinase C, epsilon)
- Prkdc (protein kinase, DNA activated, catalytic polypeptide)
- Psmb10 (proteasome (prosome, macropain) subunit, beta type 10)
- Ptprc (protein tyrosine phosphatase receptor type C)
- Pycard (PYD and CARD domain containing)
- Rorc (RAR-related orphan receptor gamma)
- Rwdd1 (RWD domain containing 1)
- S1pr1 (sphingosine-1-phosphate receptor 1)
- S1pr5 (sphingosine-1-phosphate receptor 5)
- Samd3 (sterile alpha motif domain containing 3)
- Sik3 (SIK family kinase 3)
- Sla2 (Src-like-adaptor 2)
- Snrnp40 (small nuclear ribonucleoprotein 40 (U5))
- Spink14 (serine peptidase inhibitor, Kazal type 14)
- Spink6 (serine peptidase inhibitor, Kazal type 6)
- Stat1 (signal transducer and activator of transcription 1)
- Stat5a (signal transducer and activator of transcription 5A)
- Stat5b (signal transducer and activator of transcription 5B)
- Stim1 (stromal interaction molecule 1)
- Tbx21 (T-box 21)
- Tcf3 (transcription factor 3)
- Tent5a (terminal nucleotidyltransferase 5A)
- Tmem127 (transmembrane protein 127)
- Tmprss6 (transmembrane serine protease 6)
- Tox (thymocyte selection-associated high mobility group box)
- Trappc9 (trafficking protein particle complex 9)
- Trdmt1 (tRNA aspartic acid methyltransferase 1)
- Trex1 (three prime repair exonuclease 1)
- Tusc2 (tumor suppressor 2, mitochondrial calcium regulator)
- Txnip (thioredoxin interacting protein)
- Tyrobp (TYRO protein tyrosine kinase binding protein)
- Ube3c (ubiquitin protein ligase E3C)
- Was (Wiskott-Aldrich syndrome)
- Zbtb1 (zinc finger and BTB domain containing 1)
- Zeb1 (zinc finger E-box binding homeobox 1)

Set: MP_DECREASED_NK_CELL_NUMBER
reduction in the number of lymphocytes that can spontaneously kill a variety of target cells without prior antigenic activation via germline encoded activation receptors, and also regulate immune responses via cytokine release and direct contact with other cells
Exact source: MP:0008045
